Relations of Homo sapiens PCBP4 in MSigDB transcription factor motif sets, through Pathway Commons

PCBP4 has its expression controlled by AR; EBF2; ESRRA; ETS2; GABPA; GABPB2; GCM1; HNF1A; HNF4A; IL10; KLF12; LEF1; MAX; MAZ; MEIS1; MYC; MYOD1; NF1; NHLH1; NR2F2; NR3C1; OR5I1; PAX4; PITX2; PPARA [PMID 19710929].
PCBP4 has its expression controlled by REL; RELA; REPIN1; RORA; SMAD4; SOX9; SP1; STAT3; TCF3; TCF4; TFAP4; TGIF1; VDR; YY1; ZEB1; ZIC1; ZIC3.